Organism: Homo sapiens
Source: Harmonizome dataset GO Biological Process Annotations 2015
Set type: biological process

Genes (132):
MEGF10, MYOCD, MAML1, TNFSF14, HOPX, BNIP2, TGFB1, GDF3, GSK3A, RBM24, CTNNA2, HDAC5, MSTN, CXCL14, HDAC9, HIF1AN, MAPK14, SCGB3A1, MYOG, KLHL41, RBM4, THRA, BMP2, BOC, HDAC2,
PRDM6, EFNB2, PI16, TBX1, HDAC1, COL14A1, FBXO22, ABL1, CFLAR, SETD3, MEF2A, FOXO4, CDON, FOXF1, CYP26B1, MYF6, PLCB1, PROX1, GDF15, BTG1, NKX2-5, PRICKLE1, IL18, DKK1, MED28,
SPAG9, CDH2, MAPK11, PIAS1, TNF, MAPK12, CCL17, ANKRD2, RBPJ, ILK, TBX3, CEACAM5, HDAC4, EDN1, SMYD1, MYF5, PTBP1, EREG, TSHZ3, ADRB1, YBX1, XBP1, BHLHE41, TCF3, CMTM5,
DDIT3, WNT3A, MKX, BHLHA15, MAMSTR, NTN3, CXCL10, MESP1, ID3, MAP2K6, SOX8, CD53, SOX9, NEK5, ZEB1, HDAC3, CXCL9, MEF2C, MTOR, CAPN3, CXCL12, MBNL3, EHD1, GREM1, CTNNB1,
HEY2, CAMK1, EHD2, FLT3LG, CAV3, MORF4L2, BMP4, BCL2, PLPP7, NEO1, MSX1, NMRK2, SUPT6H, NOTCH1, SRF, AKAP6, RBM38, CDC42, SHOX2, EZH2, ANKRD17, SHH, DMPK, FGFR2, BMP10,
IL36G, MYLK3, NRG1, CTNNA1, MYOD1, CDH15, IGFBP3

Gene set: regulation of muscle cell differentiation
Any process that modulates the frequency, rate or extent of muscle cell differentiation. (Gene Ontology, GO_0051147)
Link: http://amigo.geneontology.org/amigo/term/GO:0051147
